VITAMIN K
Homo sapiens, Harmonizome dataset DGIdb Drug Targets 2026

A fat-soluble vitamin required for the synthesis of prothrombin and certain other blood coagulation factors. (Chemical Entities of Biological Interest Ontology, CHEBI_28384)

Link: https://dgidb.org/results?searchType=drug&searchTerms=VITAMIN K
Set type: drug
Association: protein-drug associations by data aggregation and curation
Measurement: association by data aggregation

Genes (7):
- GGCX (gamma-glutamyl carboxylase)
- CTSG (cathepsin G)
- CYP4F2 (cytochrome P450 family 4 subfamily F member 2)
- FAS (Fas cell surface death receptor)
- PTH (parathyroid hormone)
- IL6 (interleukin 6)
- VDR (vitamin D receptor)
